microRNA set: DNA replication (GO:0006260)
Species: Mus musculus
Database: miEAA, GO Annotations indirect mature

microRNAs (52):
mmu-let-7b-5p, mmu-miR-1192, mmu-miR-1195, mmu-miR-1199-5p, mmu-miR-126a-5p, mmu-miR-133a-3p, mmu-miR-1927, mmu-miR-1930-5p, mmu-miR-1a-3p, mmu-miR-206-3p, mmu-miR-298-5p, mmu-miR-3067-5p, mmu-miR-3082-5p, mmu-miR-3089-5p, mmu-miR-329-3p, mmu-miR-3473c, mmu-miR-3473d, mmu-miR-362-3p, mmu-miR-377-3p, mmu-miR-381-3p, mmu-miR-452-3p, mmu-miR-466d-5p, mmu-miR-466f-3p, mmu-miR-466h-5p, mmu-miR-466i-3p,
mmu-miR-466i-5p, mmu-miR-466j, mmu-miR-466k, mmu-miR-466l-5p, mmu-miR-466m-3p, mmu-miR-466m-5p, mmu-miR-466n-5p, mmu-miR-466o-3p, mmu-miR-495-3p, mmu-miR-500-3p, mmu-miR-501-3p, mmu-miR-5101, mmu-miR-5104, mmu-miR-5125, mmu-miR-539-3p, mmu-miR-665-3p, mmu-miR-669m-5p, mmu-miR-674-5p, mmu-miR-677-5p, mmu-miR-706, mmu-miR-709, mmu-miR-759, mmu-miR-804, mmu-miR-871-5p, mmu-miR-876-5p,
mmu-miR-881-3p, mmu-miR-883b-5p
